# DNA replication proofreading

Organism: Saccharomyces cerevisiae S288C
Source: Gene Ontology annotations
Aspect: biological process
Evidence codes: IBA biological aspect of ancestor; IMP mutant phenotype

Correction of replication errors by DNA polymerase using a 3'-5' exonuclease activity.

Genes annotated directly (2):
- POL3 (DNA-directed DNA polymerase delta POL3): involved in, IMP PMID:32123096; IBA
- POL2 (DNA polymerase epsilon catalytic subunit): involved in, IMP PMID:1658784; IMP PMID:21124948; IBA

Identifier: GO:0045004
Parent terms: is a DNA repair; is a DNA-templated DNA replication maintenance of fidelity
